Gene set: ceRNA BLCA TN
Species: Homo sapiens
Database: Enrichr library Enrichr Users Contributed Lists 2020
Set type: gene lists contributed by users
Resource: https://maayanlab.cloud/Enrichr

Genes (40):
- SATB1 (SATB homeobox 1)
- EPM2A (EPM2A glucan phosphatase, laforin)
- SERTM1 (serine rich and transmembrane domain containing 1)
- CHRDL1 (chordin like 1)
- MEF2C (myocyte enhancer factor 2C)
- HCAR3 (hydroxycarboxylic acid receptor 3)
- TMEM170B (transmembrane protein 170B)
- SAMD5 (sterile alpha motif domain containing 5)
- PTPN14 (protein tyrosine phosphatase non-receptor type 14)
- KCNJ2 (potassium inwardly rectifying channel subfamily J member 2)
- UBR3 (ubiquitin protein ligase E3 component n-recognin 3)
- SHCBP1 (SHC binding and spindle associated 1)
- DLC1 (DLC1 Rho GTPase activating protein)
- HOXA10 (homeobox A10)
- SPRY2 (sprouty RTK signaling antagonist 2)
- AKAP12 (A-kinase anchoring protein 12)
- NTRK2 (neurotrophic receptor tyrosine kinase 2)
- SLC25A25 (solute carrier family 25 member 25)
- ANGPTL2 (angiopoietin like 2)
- CPEB3 (cytoplasmic polyadenylation element binding protein 3)
- TGFBR2 (transforming growth factor beta receptor 2)
- HCAR2 (hydroxycarboxylic acid receptor 2)
- JUN (Jun proto-oncogene, AP-1 transcription factor subunit)
- GPD1L (glycerol-3-phosphate dehydrogenase 1 like)
- TTN (titin)
- ZEB1 (zinc finger E-box binding homeobox 1)
- NR3C1 (nuclear receptor subfamily 3 group C member 1)
- KPNA2 (karyopherin subunit alpha 2)
- KLHL40 (kelch like family member 40)
- FGF2 (fibroblast growth factor 2)
- CREB5 (cAMP responsive element binding protein 5)
- CCNB1 (cyclin B1)
- TRIB3 (tribbles pseudokinase 3)
- THRB (thyroid hormone receptor beta)
- SH3D19 (SH3 domain containing 19)
- ZFPM2 (zinc finger protein, FOG family member 2)
- KCNQ5 (potassium voltage-gated channel subfamily Q member 5)
- WASF3 (WASP family member 3)
- PAX3 (paired box 3)
- JPH1 (junctophilin 1)
